optic cup
Danio rerio, FishEnrichr library Anatomy GeneRIF Predicted zscore

Set type: genes predicted for the term from their co-expression with genes already linked to it

Genes (48):
boc, otx2b, pcdh18b, lamb1a, fgfr2, nr2e1, cemip2, six3b, mdka, epha4a, nr2f1a, dmbx1a, gli2a, neurog1, hoxd4a, yap1, wnt5b, wls, tfap2a, smo, tbx2b, bmp3, znf503, col4a5, pitx3,
ascl1a, gli2b, net1, dla, gpc4, fbn3, dld, amotl2a, crabp2a, frem1b, sec31a, pax6b, gbx2, col4a6, nrarpa, gli1, notch3, cdon, sparc, isl2a, pou3f2b, cdh2, ptch2
